# GO0045839 negative regulation of mitosis

Organism: Rattus norvegicus
Source: miEAA, miRWalk GO mature

microRNAs (1):
rno-miR-494-3p
